Eclampsia
Homo sapiens, Enrichr library Rare Diseases AutoRIF ARCHS4 Predictions

Set type: genes associated with a disease
Resource: https://amp.pharm.mssm.edu/geneshot/

Genes (200):
ABCD1, ACP2, ACP5, ACSL1, ADORA2A, AMPD3, ANPEP, APOC1, ARAP1, ARHGAP31, ARHGEF10L, ARHGEF11, ASGR2, BCL3, C1QA, C1QC, C1R, C1S, C2, C3AR1, C4A, C5AR1, CAPG, CCR1, CCR5,
CCRL2, CD14, CD163, CD274, CD4, CD40, CD68, CEBPB, CFB, CHMP4B, CMKLR1, CREG1, CSF1R, CTSA, CTSB, CTSD, CTSL, CTSZ, CXCL16, CXCL3, CXCL8, CYP27A1, DHX58, DRAM1, EHD1,
ELL, EMILIN2, ENG, FAM20C, FCER1G, FCGRT, FLVCR2, FOLR2, FOSL2, FTH1, FTL, FUCA1, FURIN, GAA, GM2A, GNAI2, GNS, GPR84, GRAMD1A, GRINA, GRN, H6PD, HCK, HELZ2, HEXB,
HMOX1, HNMT, ICAM1, IER3, IFI30, IFNGR2, IL13RA1, IL1B, IL1RN, IL27, INSIG1, IRAK2, KMO, LACTB, LAMP1, LGALS9, LGMN, LHFPL2, LILRB2, LILRB4, LILRB5, LRP1, LRP10, MAN2B1, MAP2K3,
MAPKAPK2, METRNL, MGAT1, MMP14, MMP19, MMP9, MOB3C, MSC, MVP, MYO9B, NAGLU, NECTIN2, NFKB1, NFKB2, NFKBIE, NINJ1, NIPAL4, NPC2, NPL, NR1H3, NUCB1, OASL, OGFR, OSCAR, OSGIN1,
PDGFB, PFKFB3, PIK3R5, PILRA, PIM3, PLAUR, PLEKHM2, PLEKHO2, PLXND1, PML, PPARD, PROC, PSAP, PTGS2, PXDC1, RAB20, RAB5C, RAB7B, RELB, RIPK1, RNASE1, RNF19B, SBNO2, SDF4, SDS,
SELENOP, SEMA6B, SERPINA1, SERPINF2, SIGLEC1, SIGLEC9, SIRPA, SLAMF7, SLC15A3, SLC2A6, SLC43A2, SLC49A3, SLCO2B1, SNX9, SOCS3, SOD2, SPHK1, SPSB1, SQOR, SRC, STAB1, STK40, STX11, TBC1D2B, TCIRG1,
TGFBR2, TICAM1, TLR2, TMBIM1, TMEM127, TMEM51, TNF, TNFAIP2, TNFRSF1A, TNFRSF1B, TNIP1, TNS3, TOM1, TPP1, TRAF1, TRIM25, TRIP10, TSPAN4, TYMP, TYROBP, UNC93B1, VSIG4, XXBAC-BPG116M5.17, ZC3H12A, ZMYND15
